# CARD11-AS1

Organism: Homo sapiens
Source: Enrichr library lncHUB lncRNA Co-Expression
Set type: genes whose expression correlates most with the named gene across public RNA-seq samples
Resource: https://amp.pharm.mssm.edu/lnchub/

Genes (100):
- SP140L (SP140 like nuclear body protein)
- IRF8 (interferon regulatory factor 8)
- CD37 (CD37 molecule)
- BTK (Bruton tyrosine kinase)
- MOB1A (MOB kinase activator 1A)
- IL10RA (interleukin 10 receptor subunit alpha)
- FCRL3 (Fc receptor like 3)
- TAGAP (T cell activation RhoGTPase activating protein)
- LYN (LYN proto-oncogene, Src family tyrosine kinase)
- IKZF3 (IKAROS family zinc finger 3)
- ELF1 (E74 like ETS transcription factor 1)
- P2RY10 (P2Y receptor family member 10)
- TLR9 (toll like receptor 9)
- AKNA (AT-hook transcription factor)
- CD79A (CD79a molecule)
- POU2AF1 (POU class 2 homeobox associating factor 1)
- PARP15 (poly(ADP-ribose) polymerase family member 15)
- IL12RB1 (interleukin 12 receptor subunit beta 1)
- TMC7 (transmembrane channel like 7)
- IL21R (interleukin 21 receptor)
- IKBKE (inhibitor of nuclear factor kappa B kinase subunit epsilon)
- FERMT3 (FERM domain containing kindlin 3)
- DOCK2 (dedicator of cytokinesis 2)
- LRRK1 (leucine rich repeat kinase 1)
- LPCAT4 (lysophosphatidylcholine acyltransferase 4)
- IL16 (interleukin 16)
- HCLS1 (hematopoietic cell-specific Lyn substrate 1)
- KLHL6 (kelch like family member 6)
- ELF4 (E74 like ETS transcription factor 4)
- LAX1 (lymphocyte transmembrane adaptor 1)
- RASSF5 (Ras association domain family member 5)
- SP140 (SP140 nuclear body protein)
- AHR (aryl hydrocarbon receptor)
- VAV1 (vav guanine nucleotide exchange factor 1)
- MAP4K1 (mitogen-activated protein kinase kinase kinase kinase 1)
- KBTBD8 (kelch repeat and BTB domain containing 8)
- BATF (basic leucine zipper ATF-like transcription factor)
- NCOA3 (nuclear receptor coactivator 3)
- INAVA (innate immunity activator)
- INPP5D (inositol polyphosphate-5-phosphatase D)
- SASH3 (SAM and SH3 domain containing 3)
- TOR4A (torsin family 4 member A)
- ZNF831 (zinc finger protein 831)
- DAPP1 (dual adaptor of phosphotyrosine and 3-phosphoinositides 1)
- SRC (SRC proto-oncogene, non-receptor tyrosine kinase)
- PTPRC (protein tyrosine phosphatase receptor type C)
- DENND2D (DENN domain containing 2D)
- FCMR (Fc mu receptor)
- TMC6 (transmembrane channel like 6)
- MYD88 (MYD88 innate immune signal transduction adaptor)
- FMNL1 (formin like 1)
- ARPC2 (actin related protein 2/3 complex subunit 2)
- JAK3 (Janus kinase 3)
- BCL9L (BCL9 like)
- P2RX5 (purinergic receptor P2X 5)
- CARD11 (caspase recruitment domain family member 11)
- NIBAN3 (niban apoptosis regulator 3)
- HASPIN (histone H3 associated protein kinase)
- TNFRSF21 (TNF receptor superfamily member 21)
- ADAM8 (ADAM metallopeptidase domain 8)
- FCRL5 (Fc receptor like 5)
- SYK (spleen associated tyrosine kinase)
- IL2RG (interleukin 2 receptor subunit gamma)
- ARHGAP30 (Rho GTPase activating protein 30)
- TNFRSF13B (TNF receptor superfamily member 13B)
- ARHGEF1 (Rho guanine nucleotide exchange factor 1)
- RAC2 (Rac family small GTPase 2)
- IKZF1 (IKAROS family zinc finger 1)
- LAPTM5 (lysosomal protein transmembrane 5)
- FCRL1 (Fc receptor like 1)
- UNC13D (unc-13 homolog D)
- BLK (BLK proto-oncogene, Src family tyrosine kinase)
- CSK (C-terminal Src kinase)
- WDFY4 (WDFY family member 4)
- CLECL1 (C-type lectin like 1)
- ZC3H12D (zinc finger CCCH-type containing 12D)
- CLEC17A (C-type lectin domain containing 17A)
- PIK3C2B (phosphatidylinositol-4-phosphate 3-kinase catalytic subunit type 2 beta)
- SLAMF6 (SLAM family member 6)
- CASP8 (caspase 8)
- CCR4 (C-C motif chemokine receptor 4)
- NLRC3 (NLR family CARD domain containing 3)
- POU2F2 (POU class 2 homeobox 2)
- PTPN6 (protein tyrosine phosphatase non-receptor type 6)
- PPP6R1 (protein phosphatase 6 regulatory subunit 1)
- CORO1A (coronin 1A)
- MS4A1 (membrane spanning 4-domains A1)
- ARHGAP25 (Rho GTPase activating protein 25)
- CD53 (CD53 molecule)
- CNR2 (cannabinoid receptor 2)
- PAX5 (paired box 5)
- ARHGAP27 (Rho GTPase activating protein 27)
- CRLF3 (cytokine receptor like factor 3)
- NBEAL2 (neurobeachin like 2)
- STK4 (serine/threonine kinase 4)
- LY9 (lymphocyte antigen 9)
- GMIP (GEM interacting protein)
- APOBEC3D (apolipoprotein B mRNA editing enzyme catalytic subunit 3D)
- CXCR5 (C-X-C motif chemokine receptor 5)
- ACTR3 (actin related protein 3)
